Transcription factor: CEBPD (CCAAT enhancer binding protein delta)
Species: Homo sapiens
Database: DoRothEA
Confidence scale: A (highest, curated) to E (lowest, predicted from motifs or co-expression)

Confidence B, negative mode of regulation (1):
CYP19A1

Confidence B, positive mode of regulation (13):
- ALOX5AP (arachidonate 5-lipoxygenase activating protein)
- C3 (complement C3)
- CCND1 (cyclin D1)
- CFTR (CF transmembrane conductance regulator)
- GADD45G (growth arrest and DNA damage inducible gamma)
- GAPDH (glyceraldehyde-3-phosphate dehydrogenase)
- GRAMD1A (GRAM domain containing 1A)
- IL6 (interleukin 6)
- NFIL3 (nuclear factor, interleukin 3 regulated)
- POU5F1 (POU class 5 homeobox 1)
- PTGS2 (prostaglandin-endoperoxide synthase 2)
- TF (transferrin)
- TNF (tumor necrosis factor)
